Organism: Homo sapiens
Source: CellMarker 2.0
Tissue: Intestine
Condition: normal

Marker genes (6):
- B3GAT1 (beta-1,3-glucuronyltransferase 1): reported as CD57; experiment (PMID 35192548)
- CD27 (CD27 molecule): experiment (PMID 35192548)
- CD44 (CD44 molecule (IN blood group)): experiment (PMID 35192548)
- EOMES (eomesodermin): experiment (PMID 35192548)
- GZMK (granzyme K): experiment (PMID 35192548)
- KLRG1 (killer cell lectin like receptor G1): experiment (PMID 35192548)

Cell type: Effector memory T cell, Intestine
Cell Ontology: CL:0000813
Papers: Multiplexed single-cell analysis reveals prognostic and nonprognostic T cell types in human colorectal cancer. JCI insight 2022 (PMID 35192548)
